TG(20:3n6/22:0/18:4(6Z,9Z,12Z,15Z))
Homo sapiens, Harmonizome dataset HMDB Metabolites of Enzymes

Link: http://www.hmdb.ca/metabolites/HMDB53719
Set type: metabolite
Association: protein-metabolite associations by manual literature curation
Measurement: association by literature curation

Genes (34):
- APOA1 (apolipoprotein A1)
- APOA4 (apolipoprotein A4)
- APOA5 (apolipoprotein A5)
- APOB (apolipoprotein B)
- APOC3 (apolipoprotein C3)
- APOE (apolipoprotein E)
- CD36 (CD36 molecule (CD36 blood group))
- CEL (carboxyl ester lipase)
- CES1 (carboxylesterase 1)
- CETP (cholesteryl ester transfer protein)
- CPT1A (carnitine palmitoyltransferase 1A)
- CPT1B (carnitine palmitoyltransferase 1B)
- CPT2 (carnitine palmitoyltransferase 2)
- DGAT1 (diacylglycerol O-acyltransferase 1)
- DGAT2 (diacylglycerol O-acyltransferase 2)
- LIPA (lipase A, lysosomal acid type)
- LIPC (lipase C, hepatic type)
- LIPE (lipase E, hormone sensitive type)
- LIPF (lipase F, gastric type)
- LIPG (lipase G, endothelial type)
- LPL (lipoprotein lipase)
- MGLL (monoglyceride lipase)
- MOGAT1 (monoacylglycerol O-acyltransferase 1)
- MOGAT2 (monoacylglycerol O-acyltransferase 2)
- MOGAT3 (monoacylglycerol O-acyltransferase 3)
- MTTP (microsomal triglyceride transfer protein)
- P4HB (prolyl 4-hydroxylase subunit beta)
- PLB1 (phospholipase B1)
- PNLIP (pancreatic lipase)
- PNLIPRP1 (pancreatic lipase related protein 1)
- PNLIPRP2 (pancreatic lipase related protein 2 (gene/pseudogene))
- PNPLA3 (patatin like domain 3, 1-acylglycerol-3-phosphate O-acyltransferase)
- PNPLA4 (patatin like domain 4, phospholipase and triacylglycerol lipase)
- SLC27A1 (solute carrier family 27 member 1)
